Organism: Caenorhabditis elegans
Source: WormEnrichr library GO Biological Process GeneRIF
Set type: genes linked to the term through PubMed papers that mention both

Genes (89):
srh-234, daf-18, apl-1, cmk-1, rsks-1, crh-1, tol-1, ftn-1, pha-4, mpz-1, catp-1, eat-2, jnk-1, bec-1, lipl-4, ndg-4, dop-3, asna-1, isp-1, apy-1, vab-1, ins-17, ddl-1, daf-2, npr-1,
din-1, ddb-1, hel-1, hpl-2, rict-1, ins-1, nhr-49, ida-1, sek-1, ets-4, wdr-23, mut-16, age-1, prg-1, utx-1, nhr-69, kgb-2, ifta-2, tatn-1, eri-1, ddl-2, pmk-1, elt-2, aqp-1, daf-3,
sacy-1, daf-16, nhr-8, atg-18, aip-1, daf-12, klo-1, djr-1.2, ins-18, daf-28, shc-1, vhl-1, hyl-2, vang-1, daf-4, ogt-1, hsf-1, pcm-1, dhs-16, unc-64, mdt-15, gcy-35, ire-1, wwp-1, gpd-3,
par-4, klo-2, cul-4, ocr-2, skn-1, csr-1, unc-43, lin-35, asm-3, mbk-1, ric-4, oga-1, gpd-2, hif-1

Gene set: insulin receptor signaling pathway (GO:0008286)
